Organism: Homo sapiens
Source: Enrichr library GWAS Catalog 2025
Set type: genes mapped to variants associated with a trait
Resource: https://www.ebi.ac.uk/gwas

Genes (112):
ANTXR1 STK24 BCL3 PCED1B ANKRD31 BCAM PPP1R3B EPOP EXOC3L2 NALF1 BMPER KBTBD8 IGF1R ACER3 COBL RFC3 STK32B PTK2B TRIM56 USP6NL MTSS2 CLEC3B PVR ZNF224 MYO16
HLA-DRB5 SORL1 FAM47E CLU NDUFAF6 FANCD2 BIN1 MS4A3 MS4A4E MMP12 TOMM40 MEF2C HBEGF MS4A2 PICALM SLC4A1AP TTLL7 CELF1 MAPT CD33 KLHL4 PFDN1 POLN ECHDC3 PAX5
IL34 PIK3C2G RELN TP53INP1 APOC1 RIN3 SCIMP CR1 HS3ST1 CD2AP MAPK7 NSG2 PCDH11X FRMD4A WDR70 TSPAN14 SYK C1S EFL1 SIPA1L2 SMIM45 API5 AP2A2 RBFOX1 ZCWPW1
SASH1 PLCG2 TNXB MSX2 TRH FANCD2OS NTM MMP3 NECTIN2 NME8 ARRDC4 EPHA1 EDEM1 MSRA APP CNTNAP2 FBXL13 SFSWAP PRKD3 MRPL39 APOE GPC6 TREM2 BANK1 VRK3
SFT2D2 ALCAM LHX1 NDUFAF7 MAP4K4 MS4A6A PAX2 TSPOAP1 DISC1 OR2B2 CHRNE ABCA7

Gene set: ALZHEIMERS DISEASE
